Transcription factor: BAZ2A (bromodomain adjacent to zinc finger domain 2A)
Species: Homo sapiens
Database: ChEA3 tissue library, other lower GI
Content: genes co-expressed with the factor in samples of this tissue

Co-expressed genes (300):
RERE, CDC42BPB, TMEM127, NPLOC4, RAC1, MT-CYB, MAVS, LRP10, RAB11FIP3, MT-CO1, MT-ND1, DDR1, MT-CO3, LAMA5, UBN1, GPATCH8, PLXNB1, MKNK2, SLC35E1, PILRB, JUP, DPP9, AP2B1, PLXNA3, BRD2,
CBFA2T2, CYTH2, PHF12, KLHL36, ANKRD11, SH3BP2, KDM2A, PLXNB2, AGPAT3, MBD6, ATF6B, CREBBP, SEC16A, MYO10, NFATC2IP, DVL3, POMGNT1, RETREG2, ITGA3, RNF10, TSPAN14, HDAC7, ZMIZ2, VAMP2, CABIN1,
AP2A2, ANXA11, KMT2B, DIAPH1, LAMP1, MTCL2, NCOA6, MEGF6, AP3D1, TMEM63A, LLGL2, RRBP1, CALR, ATN1, WDR59, HNRNPUL1, PACS2, RP5-1187M17.10, UBE2O, SREBF2, PCSK7, RPS6KA2, CLSTN1, CLIP1, MAPK8IP3,
GRN, MIDN, GNAS, CSNK1D, ADIPOR1, TBC1D10B, P4HB, MGLL, SRRM2, MT-ND4, CCDC92, SMARCC2, MAP4K4, WIPF2, LRRFIP1, MTATP6P1, TBC1D9B, TUBGCP6, CNKSR1, PRRC2B, TNRC18, PCNX3, DAB2IP, KIF12, ANKRD52,
ATP6V0A1, MYO1C, TRIM41, PLEKHG2, TLE5, ARHGEF4, RALBP1, FBRS, DNM2, PLEKHM1, SYMPK, SSH3, WASF2, ERGIC1, ANKLE2, PSD4, EI24, DAG1, ABCC3, UBA1, ANO8, LARP1, ZDHHC18, MT-ATP6, LZTR1,
AGRN, CELSR2, HCN3, EIF4G1, MTA1, DAP, REEP2, TOB2, RANGAP1, TMEM214, MAP4, PPP6R2, SERINC2, PAX8, TMEM51, SQSTM1, LRRC75B, MT-ND2, GSE1, CTBP2, CTSA, AHCYL1, CUEDC1, ZDHHC5, GTF2IRD1,
BAG6, CCDC57, PKM, HDAC1, ZNF646, UBTF, ARVCF, RABL6, TMEM63B, KIAA0319L, ILF3, KMT2D, EIF3C, CDCP1, ESRP2, PISD, GNAI2, EVPL, EXTL3, TSPAN1, LAD1, RP11-231C14.4, EIF2AK1, MBTPS1, PHRF1,
MLXIP, KLHL21, HDAC6, SMARCA4, SLC38A10, ATXN7L3, ZC3H7B, VEGFA, USP4, SUPT5H, ZC3H18, B4GALT1, RER1, SEC61A1, GOLGA2, GIGYF1, NADK, SOX13, POLE, TSPAN15, ULK3, LLGL1, B4GALNT3, RP11-566K19.12, DNAJB2,
KIF1C, SDF4, CPNE7, PTTG1IP, STK24, FLII, PRRC2A, ATP6AP1, EZR, POM121, CCNL2, SPG7, ACIN1, KATNIP, EMC10, NFE2L1, PABPN1, SSH1, IQCE, PTBP1, FHIP2B, CLDN4, ERBB2, CSNK1E, CEP170B,
SIN3B, RALGDS, CTNNA1, EP400, SPINT1, ANKZF1, ZNF609, ZNF687, RBM23, INPPL1, RAB5B, FTH1, KIAA0930, GBF1, SLC12A7, CHD3, COG1, SMARCC1, RP11-2C24.9, SUPT6H, FLCN, RAI1, ZFP36L2, ARSD, SHB,
UNC93B1, STAG3L5P, CASZ1, ECE1, HNF1B, SNRNP70, NHSL3, DDB1, MARK2, SH3GLB2, MAN2B2, MAFF, PPIL2, PDIA5, LAMB3, STAT6, DIDO1, SNX29, GTPBP1, GON4L, CLCN7, IRX3, CTTN, LENG8, TMC4,
BCAM, HDLBP, BRD4, FGFR1, TTLL3, GMEB2, RPN1, INF2, SAMD4B, OPA3, TBC1D3L, PEX26, SRCAP, SH2D3A, PXN, SMG7, NPIPB5, IGF2BP2, PDXK, ZNF768, DIP2A, DMTN, LIMK2, MINK1, CALM3
